neuroaxonal dystrophy
Drosophila melanogaster, Alliance of Genome Resources disease annotations

A nonspecific term referring both to the pathologic finding of swelling of distal portions of axons in the brain and to disorders which feature this finding. Neuroaxonal dystrophy is seen in various genetic diseases, vitamin deficiencies, and aging. Infantile neuroaxonal dystrophy is an autosomal recessive disease characterized by arrested psychomotor development at 6 months to 2 years of age, ataxia, brain stem dysfunction, and quadriparesis. Juvenile and adult forms also occur. Pathologic findings include brain atrophy and widespread accumulation of axonal spheroids throughout the neuroaxis, peripheral nerves, and dental pulp. (From Davis & Robertson, Textbook of Neuropathology, 2nd ed, p927)

Identifier: DOID:2367
Synonyms: adult neuroaxonal dystrophy; juvenile neuroaxonal dystrophy; late infantile neuroaxonal dystrophy; neuroaxonal dystrophies
Parent terms: is a cerebral degeneration
Child terms with annotated genes: TANGO2-related metabolic encephalopathy and arrythmias (1); neurodegeneration with brain iron accumulation (15); Schindler disease type 1 (2)
Evidence codes: IEA electronic annotation

Associated genes (4):
- BORCS7 (BLOC-1 related complex subunit 7): implicated via orthology, IEA based on Borcs7 (Mmu)
- CG5731 (uncharacterized protein): implicated via orthology, IEA based on NAGA (Hsa)
- CG7997 (uncharacterized protein): implicated via orthology, IEA based on NAGA (Hsa)
- iPLA2-VIA (calcium-independent phospholipase A2 VIA): implicated via orthology, IEA based on PLA2G6 (Hsa)

Further genes annotated to more specific terms (15):
- Atg18a (Autophagy-related 18a)
- Atg18b (Autophagy-related 18b)
- CG3740 (uncharacterized protein)
- CG5122 (uncharacterized protein)
- CG5265 (uncharacterized protein)
- CRAT (Carnitine O-Acetyl-Transferase)
- Dpck (Dephospho-CoA kinase)
- fbl (fumble)
- Fer3HCH (Ferritin 3 heavy chain homologue)
- Nazo (nazo)
- ND-ACP (NADH dehydrogenase (ubiquinone) acyl carrier protein)
- Ppat-Dpck (Bifunctional Phosphopantetheine adenylyltransferase - Dephospho-CoA kinase)
- Ppcdc (Phosphopantothenoylcysteine decarboxylase)
- Reps (RALBP1 associated Eps domain containing)
- Tango2 (Transport and Golgi organization 2)
